# bZIP68 binding targets (part 2 of 2)

Organism: Arabidopsis thaliana
Source: Plant Cistrome DAP-seq (O'Malley et al. 2016)
Assay: DAP-seq on native, methylated leaf genomic DNA
Peaks: 9044
Target rule: peak summit from 1,000 bp upstream to 200 bp downstream of the gene start

Genes with a peak near their start, continued:
WRKY35, EMB3101, LON2, HAI2, AT2G19410, TPC1, AT1G51400, AT1G33610, AT1G16740, COR413-PM2, AT5G39560, ROPGEF6, VAB1, AT4G02950, AT4G34630, AT3G07940, IDD1, RLP23, AK3, AT3G47040, AT4G13180, CRU2, COL2, AT2G20390, AT-HSFA7B,
MAN6, AT2G21430, AT1G64385, AT4G18920, AT1G23220, AT3G22670, AT4G09587, AT3G16300, AT2G47390, ATG8G, AT4G35160, AT3G29720, AT2G16365, AT3G15290, AT2G36670, STE1, AT1G50920, DAL1, AT3G18362, AT1G16025, AT2G21130, AT3G54460, AT1G53340, AFH1, AT1G20870,
AT3G06780, AT3G16990, AT3G23080, BBX27, AT4G38490, AT2G18680, AT1G26665, AT1G28030, AT2G20784, SWEET10, AT3G63480, AT3G57970, AT5G23470, AT4G14810, CHR17, AT4G33625, NF-YA9, AT1G56660, AT3G02480, AT3G10415, SDR3, AT5G67220, AT5G50360, YUC1, HAI1,
AT5G51220, AT1G76600, NADP-ME3, AT2G21510, NAC053, AT4G39986, AT2G37370, TET4, AKR2, PYE, MYBR1, AT3G47010, AT4G33700, EPR1, AT5G39520, AT2G35820, AT3G51750, HSFA3, AT5G44310, AT2G45412, NAC089, AT2G37660, MYB97, AT3G20015, PRR7,
DIP2, AT1G70780, PLDP2, AT5G40340, AT1G76050, AT2G38905, AT2G40350, AT4G01810, AT1G50100, GPX5, AT1G52325, AT1G28640, AT1G20100, AT3G60310, AT1G48100, PHO2, ROPGEF1, AT1G34420, BBX31, MPK15, AT1G52615, AT2G42220, AT2G16230, AT3G27870, GulLO5,
scpl17, AT1G03890, TPS7, AT5G02940, NAC076, AT5G50460, BAK1, PLPB, AT5G64790, CYP704A1, AT5G02580, AT2G28920, HCF244, AT5G28500, AT5G64870, MAPKKK18, LPR1, AT3G13310, FED A, AT4G24110, AT3G15534, AT3G23700, LBD4, ABCG34, AGY1,
AT5G28520, AT4G39040, AT5G14990, SS4, CID6, AT1G50890, AT3G14140, AT4G03010, AT1G64600, FTSH8, AT3G52790, SRS4, NTMC2T5.1, AT1G27330, AT2G27710, CRY3, NF-YB3, RALFL17, AT4G09647, AT3G62988, AT3G59660, AT1G73920, GLYI7, MCA2, RPS15AD,
AT4G22265, PIRL4, AT3G60540, AT3G28590, AT1G71110, AT3G09490, LHB1B2, AAE7, AT4G35670, AT1G79520, AT1G54860, AT1G50450, AT3G21600, AT5G42290, KNAT4, ACR7, PER1, AT1G20110, AT1G15170, HSFA7A, AT2G38660, PSAH2, AT3G15520, AT3G53640, EXLA2,
AT1G48840, NAC032, ATAF1, FER4, GB1, PIF4, AT3G50690, GI, IBR5, AT5G40860, ATG8E, bHLH38, AT3G06868, EMF2, AT1G08210, AT3G63233, AT1G72290, AT1G58037, AT1G13640, AT1G48510, AT4G19380, BZIP60, ML4, bZIP5, NRAMP3,
XID, AT5G14690, AT5G52580, U2AF35B, AT5G47920, AT4G32295, scpl20, AT5G49540, AT3G13525, AT3G03550, AT5G45840, AT5G53050, CAX9, AT1G68650, RUG2, AT1G59950, AT5G39350, AT5G16210, LHCB2.1, KAB1, AT5G63500, AT1G34630, AT1G80550, AT3G63210, AT2G31580,
AT3G26360, AT5G50361, AT3G54760, PSBQ-2, AT5G42440, FRS6, RHD3, AT5G59140, AT3G58900, AT3G12470, TLP-3, RPE, AT3G15440, AT2G30600, AT3G61560, AT1G21510, AT4G27980, UBC5, NYE1, AT1G14160, ABCG7, AT1G53950, SQP1, AT3G57010, AT1G80530,
AT4G11350, ALY2, EMF1, AT1G01830, MEE65, AT3G62260, I-2, AT5G63700, UGT73B5, DOF6, AT1G33600, MTM1, RKP, AT4G31180, RRTF1, AT1G03440, AT1G26690, JAZ3, PUB24, AT4G38410, SMO1-2, CDT1B, AT3G56330, FdC2, AT1G20280,
SDR5, AT5G50140, AT3G10195, FRUCT5, AT4G26910, LEA18, AT1G77290, AT5G41060, AT5G24580, AT5G02090, AT2G45610, AT1G33670, CCOAMT, AT1G30690, PRN, RPA70C, AT5G14480, AT2G44730, AT3G50910, CAB1, AT1G75530, AT1G33970, AT2G01275, AT5G53820, TBL19,
AT3G42380, AT4G09840, AT5G64220, AT4G11560, AT2G31810, SPS3F, AT2G36240, AT2G14510, AT5G57345, RMA2, AT5G65950, NAC019, AT3G52110, PRA1.A3, AIR12, AT1G50270, AT3G15200, AT1G67360, UBC18, CIPK22, RPL23AA, DEG4, LHCB4.2, SGF29a, AT4G24480,
VHP2;2, VPS41, PDIL1-1, DVL21, RLP22, ERF10, AT5G07740, AT3G22490, MGT7, AT2G18340, AT4G00810, AT3G15357, AT4G29950, AT2G47660, NOXY2, WOX4, SHN1, AT3G46720, AT1G30640, Lhca6, AOX1A, AT1G52343, LPAT5, AT1G53620, AT3G24612,
AT5G53810, AT3G63540, UGT72E2, AT1G23070, ADT5, PPa2, KIN10, AT4G09110, AT3G20170, TDP1, AT1G71080, AT1G06120, QQS, AT1G69470, AT5G52160, AT5G02280, CYP81D11, AT2G17590, CYCD3;3, AT5G01030, AT2G39865, DHAR3, AT1G78230, SPPA, UPL4,
AT1G80380, AT1G12070, BBX30, AT3G15111, AT3G12685, AT1G25550, AT5G47400, MYB105, NDF5, AT5G57760, DIN10, MBD8, SK20, AT1G07080, CDF1, AT5G66780, AT5G62900, ABF3, AT1G14205, AT3G11560, AT4G12680, AT1G73160, AT3G22970, AT1G18950, AT1G75620,
AT3G16160, AT3G03680, AT1G73860, AT1G32910, AT4G08780, AT5G07090, NET3C, AT5G57785, AT4G15750, AT5G01740, AT5G45740, AT1G77800, GAMMA CA3, AT4G27290, EDR2, AT5G24820, AT5G63620, SIG4, AT4G15140, FEI2, ATK3, GPT, ATK1, AT2G45730, SUVR4,
AT3G20710, AXR3, AT3G53650, AT2G32315, MAN7, AT2G38610, AT5G26990, AT4G19130, AT2G48130, AT1G33102, AT5G43540, AT4G19480, NADP-ME1, AT3G61870, AT1G78990, NTMC2T2.1, AT1G04320, AT5G09620, RD26, AT2G27310, AT3G10510, AT4G07932, LTP3, AT1G64010, LTO1,
HBP5, AT5G51340, RAB8, AT5G18450, AT4G10820, FIM1, GLN1;5, AT4G00905, CAX7, AT5G01075, AT2G28940, FLA9, AT3G07350, LBD1, Tic22-III, AT1G55365, AT4G31010, AT3G06840, AT5G42570, AT5G24000, AT2G33640, EPC1, AT5G47380, HSC70-1, LBD41,
AT4G32030, AT4G00840, ALG3, ABCG25, AT3G13180, AT5G25240, PCL1, AT1G68300, AT5G11990, AT4G14730, AT4G21930, ENOC, ftsh9, CBF4, AOX2, FIP2, AT5G11090, AT5G04460, AT3G48660, RABA4B, SUE4, ACR8, AT5G38520, AT1G74370, AT2G46910,
CINV1, AT3G20720, AT5G23890, AT5G09995, ARF19, AT2G44970, AT1G65120, AT5G67140, AT1G75490, GAUT6, ZFHD1, AT4G35130, AT1G19320, AT3G14060, AT1G71090, SRS, AT2G44920, AT1G03040, AT3G51980, LUP2, AT1G29870, MIOX1, AT1G77370, AT5G67455, SK13,
PUM20, ECHID, AT5G43100, ROC3, PRA1.B3, ABI5, AT2G03700, RCA, AT3G47341, AT1G50580, AT5G16500, AT1G18090, AT3G51470, AT5G23350, AT1G68526, AT5G67410, AT1G24130, NF-YC11, AT3G49830, AT3G12210, EXO70H3, SP1L2, AT1G70750, BGLU44, AT2G36261,
AT4G21926, STY8, HTA7, FC2, UBC16, AT3G62110, UXS3, AT5G27920, AT1G49450, AT5G16010, MBF1C, AT1G62181, AT1G54870, WOX13, AT1G25300, AT2G21300, ABI2, PEN3, AT3G22510, AT3G44115, HIS1-3, AT2G39320, WNK6, AT1G52220, CYSA,
AT5G64430, FEZ, AT4G35170, AT2G15555, CIPK12, AT1G15810, PSBO1, RHC1A, AT1G19490, MTHSC70-2, TBL45, ZF1, AT1G27990, AT2G05160, SQS1, BSK3, PTAC5, AT2G30230, AT2G05430, AT1G31150, AT1G26580, AT1G53790, AT3G14340, AT3G25240, CYP79A4P,
AT1G52050, AT1G52800, AT3G27360, AT2G26380, AT5G47590, Cand1, AT5G55640, SDF2, IAA33, Phox3, AT5G15500, AT5G55040, AT3G20340, FDH, AT4G21260, MIR858a, UP6, AT2G22145, UMAMIT11, AT3G60690, WAKL4, AT1G52347, AT3G60590, PSB29, AT1G72190,
AT3G48390, AT2G41090, AT1G72140, PGR5-LIKE A, AT1G23710, HMT3, PROPEP1, AT2G30032, MYBC1, HSL2, CAT8, AT5G53270, PTAC16, AT1G20890, CAC1, AT4G18580, HB24, ASG1, CSLD1, BRX, PAP16, AT1G14020, BBD1, ALDH3I1, AT3G24614,
AT5G52980, ABCF2, MYB61, AT3G01319, GAUT7, AT5G64505, NAC096, AT5G17950, BRG3, AT5G24130, DMC1, AT5G07360, AT2G02410, COR27, AT1G71350, BES1, AT2G27670, CPUORF47, CAT2, AT3G05260, AT5G01734, AT1G11230, CRD1, AT5G37430, AT2G44660,
AT2G29300, HTA8, CRT1a, AT3G09870, EXPA20, TIL, AT2G36355, AT1G56165, AT3G25160, AT4G38950, AT5G35320, AT4G04957, KAI2, AT1G69460, AT3G49840, HSF3, AT5G66740, RAB18, AT4G29400, CLS, AT1G28530, AT1G21670, AT5G51000, IRX14-L, ABC4,
SIEL, AT4G02450, AT5G17040, AT2G38740, AT5G39581, AT3G44400, AT4G08949, BETA-OHASE 2, PSB28, XERO1, AT5G49110, UBC36, p24beta2, AT5G28262, AT5G52960, AT4G37220, SBT4.13, AT5G46390, BRM, SEC, AT4G31290, AT2G43018, TBL27, HHP3, AT2G42750,
AT5G19940, AT1G54095, AT1G15730, AT5G57820, AT5G19930, KT2/3, IPT1, AT1G54740, DXR, SUC2, HEME1, DAR7, AT5G62620, BRXL4, AT3G10915, AT1G52590, NUDT24, CRF4, TET14, MIPS2, AT2G10975, AT3G17780, AT4G08240, AT1G70782, SYP23,
HTB11, AT4G29020, AT1G60990, AT2G37470, TMM, BETA-OHASE 1, CRF1, AT1G51560, AT1G77770, AT5G03010, AT5G02960, AT2G40290, PANK1, AT1G23040, AT5G25080, AT2G40480, BTI2, AT2G01023, BEH3, AT2G19460, AT3G03280, AT3G48440, AT1G12990, MIR845a, BT2,
AT4G05470, AT3G48820, AT3G12590, SYP41, GBSS1, TOC132, AT3G02335, MYC2, AT3G31910, ABCB27, AT3G63290, SYP73, AT3G01860, AT1G61790, MBD7, TIM17-1, AT3G19500, LPPepsilon1, AT5G53045, ZIFL2, AT3G52230, AT2G44230, AT1G18680, AT5G50880, AT1G77480,
AT1G29350, AT2G33350, AT5G25280, AT3G11180, Hrd1B, AT1G03050, AT1G67900, RABA2b, AT5G44380, FMO, AT3G60200, PSAE-2, RLP21, AMY3, AT4G32670, MYB73, AT1G07830, ABCG16, AT1G73050, EMB1135, UVR3, CAS1, AT1G69570, AT3G59940, TOM2A,
WRKY47, AT1G05350, AT4G31115, AT5G12043, AT3G63020, AT5G66340, AT1G19400, AT4G24920, EME1B, GAD5, AT1G21790, PEI1, AT4G19550, ALS3, AT4G40011, AT4G18230, AT2G34450, MIR2111b, SWP, AT4G21010, AT1G73560, AT1G60380, AT1G73020, AT3G42148, AT3G54625,
MVD1, AT5G04010, AT1G11930, AAE14, AT4G01883, AT4G16500, GDU4, AT1G47395, GAMMA-TIP, AT3G51250, AT2G42560, AT5G29210, CLE40, AT5G67460, AT3G62590, AT2G28390, AT5G24750, FBA5, AT4G04690, AT2G46535, AT2G17920, AT5G65205, AT2G31790, AGL101, HA3,
AT1G23440, AT1G15740, CaS, AT5G25550, AT1G15320, AT3G53670, EC1.2, AT2G37240, AT3G54940, AT2G35840, AT2G33680, AT1G19394, AT3G04732, AT1G18740, UGE5, AT1G19710, PSAG, AT2G18240, AT1G17345, AT5G57790, AT4G22820, IWS1, BT5, AT2G46170, RTNLB13,
PFK2, AT1G53025, AT2G26780, AT5G39580, TRM34, AT4G16155, AT2G39950, SBP1, c-NAD-MDH1, AT4G16180, AT1G30990, AT1G73110, CDS5, MAPKKK13, GTE2, AT5G66800, MLP-300B, AT1G09995, AT1G26800, AT1G55590, AT3G23910, AT5G08139, RSH3, AT5G61520, AT4G17280,
AT3G03456, AT5G64780, AT1G66553, HAB1, AT1G67785, ATS1, AT5G24970, AT5G44050, AT3G53668, BEL1, AT4G02550, AT2G20670, AT3G19390, RPI2, AT4G33150, AT5G50230, AT2G17295, AT1G19530, THIC, AT1G44000, AT2G20400, AT4G21580, FKF1, AT1G20875, AT1G01670,
CRK13, GPX6, AT4G16060, AT4G38401, IAA16, RHD1, AT2G36580, IAA11, NF-YB5, ECA4, SRF3, AT1G21950, AT1G02660, AT1G71840, AT1G28540, AT1G74770, AT1G75760, AT4G10730, FMO GS-OX1, AT5G18850, RALFL21, FBW2, EM1, AT3G02320, AT2G09990,
COR47, CRSH, AT5G11980, AT4G35720, DGAT3, ASML2, YCF37, MYB122, BAM2, AT2G29628, AT1G21326, HMGB3, AT1G63420, COR413-PM1, AT2G45290, MEE67, PDH-E1 BETA, CCA1, NPY3, AT1G05870, AT1G34060, CBL, AT1G09470, AT3G46890, PIP1A,
LHCA4, RAB28, AT5G05250, AT3G08790, REN1, AT4G01860, AT5G18740, AT4G14530, AT4G00040, AT3G26935, CDPK6, UGT76C2, ENODL7, NodGS, UGT72E1, LHCA2, AT5G58800, AT1G04140, AT5G66580, ELIP2, NAC090, TOC1, AT5G37910, AT4G16510, MYB9,
AT2G17442, MTP11, LINC2, CRF5, AT1G32880, AT3G58260, AT4G16660, CYP82F1, POP1, AT1G16500, AT1G44820, AT5G63080, ABCC13, MAPKKK14, COR314-TM2, AT1G10350, AT3G03160, ADC2, AT5G18340, AT5G16200, AT3G45460, EIF2 ALPHA, CS26, AT3G09540, AT5G51880,
BTI3, AT1G53800, XIK, AT1G18610, AT3G61930, AT3G55570, CESA10, AT1G07820, AT5G43830, EBS5, AT2G46300, OZF2, NAC1, SmD3, AT4G10500, CPK30, AT3G54130, AT1G64050, AT5G14980, AT5G10080, AT4G25620, AT1G71000, AT1G69210, AT4G32050, AT1G75800,
Fes1C, AT5G67411, AT5G22920, AT2G34460, FAP1, SKIP6, AT5G24710, AT1G11010, AT5G17560, AT3G26115, AT4G17720, AT4G16380, AT1G78040, DPA4, AT1G56460, PUB18, AT1G52790, AT3G50650, KING1, AT2G43550, AT3G24615, AT5G24810, AXS2, AT1G22860, AT4G18690,
AT3G08630, FRO3, BEE1, AT2G36632, AT2G36571, EMB2279, AT2G39170, AT3G19000, AT5G27760, AT3G54500, BIP3, AT5G18470, AT5G22730, AT1G19650, AT2G19400, AT5G11700, TRFL3, AT3G03150, AT1G70420, AT2G39280, KINESIN-12B, EP3, AT1G78995, RBOHB, SKIP1,
AT1G15175, AT4G35850, AT1G55820, AT1G75090, AT1G53400, AT1G64130, AT3G50860, SBH2, AT5G32597, RVE2, AT5G15948, AT2G22880, AT3G45851, DAA1, ABCF1, AT2G20760, HA11, PYL10, AT5G01300, AT5G05200, AT1G78070, EFS, AT2G37195, AT3G41762, AT3G16120,
AT3G56580, AT5G21125, AT1G65870, UGP1, EX1, AT1G28395, AT4G29960, CEJ1, NAC3, BRH1, MPK5, AT2G18876, AT1G28820, AT1G45688, AT5G40382, AT1G02816, PDS1, AT5G18590, AT4G11845, AT4G08073, GBF2, AT1G33590, HAT2, RPT1A, GSTU1,
AT3G19615, AT2G47720, AT1G72500, AT4G17560, AT2G31585, AT5G51010, AT2G25520, AT3G57060, VEL1, CDF2, PIMT2, AT2G22241, UMAMIT20, AT1G79630, AT2G43120, FBS1, AT1G27150, AT5G03320, GATA19, AT1G75000, ACC2, AT3G16175, AT1G15180, SDC, AT4G25692,
UBC11, SIS, AT4G01925, AT1G10020, NAGK, AT3G49310, AT3G12502, GRF9, LGT9, AT3G17520, LSF1, AT5G13100, MIR168a, AT1G27350, AT5G01420, AT5G63290, BRG2, AT2G42910, HAOX2, AT5G25070, SPD1, AT2G10970, AT1G75590, AT2G03250, AT1G07660,
WRKY57, NF-YB6, RS31a, AT1G30320, SEC22, AT3G53170, ftsh7, FBP, SPA4, AT1G15150, AT5G06865, AT3G53400, AT5G45690, AT2G33630, PSBW, SIP3, ATECP31, CO, AT2G15320, AT1G73570, AT1G76450, AT4G27415, PSAF, RPN12b, AT5G55045,
AT1G68620, AT2G01900, RGP2, AKN2, HCF107, TPL, AT3G07250, AT3G45230, IAA7, AT4G12005, AT4G06701, ETFQO, ABCA11, HD2B, AT1G19840, AT4G37480, ACX2, ADK, AK-HSDH I, SMAP2, AT5G35460, EMB975, AT1G60840, NPL41, AT5G16990,
WRKY8, AT1G54700, AT1G07985, AT5G22788, AT5G53440, ABCA9, AT5G53220, BAM1, SS1, CPSRP54, AT2G44360, ACA8, NIMIN1, NF-YC10, AT1G67700, RABA4a, AT2G28480, CPL2, ABCA12, AT2G24020, AT5G66480, AT4G31330, AT4G14490, AT3G48515, AT5G10745,
AT1G66890, AT5G45700, TAF8, GAF1, Hsp70-2, AT4G05071, NUDX25, AT3G18350, AE7, AT2G19940, GCL1, AT2G42975, ENODL2, AT5G25340, DJ1A, GolS6, AT3G24180, GASA3, AT5G02811, ABCA10, AT1G27420, ABCI19, SARA1A, ACD2, AT1G63290,
P1R3, AT5G62865, AT3G53390, AT5G52420, EDS1, AT1G30170, AT1G68430, AT5G61530, AT5G10190, PSAL, AT3G24517, YLS7, AT2G34740, PAA2, AT1G49870, AT1G12600, AT5G04060, AT1G21770, RSZ21, AT5G15570, AT1G49952, RS31, RBL4, AT5G43870, MAF4,
PERK14, VPS54, AT3G15630, AT5G38200, FLR1, CPR5, TUB7, AT1G11970, NFD4, MAP18, NDB2, AT2G43500, AT1G42480, AT1G04420, AT2G46640, AT5G42050, AT5G05220, AT4G14500, AT2G05580, AT2G23690, AT1G64580, MLO4, GDPD5, PTF1, MEE62,
AT1G61240, AT4G18940, EXL3, SYTA, UGT72E3, SRS5, EB1B, AT3G51070, ASP3, AT1G54640, AT1G70640, AT1G26773, FOP1, ZIP7, CYCP1;1, AT1G69890, AT3G19340, AT3G14160, AT3G56570, AT1G61370, AT4G10955, BIP2, BEH4, HCF109, AT5G10980,
AT5G39535, AT2G43240, AT4G39925, AT5G65440, ERF11, AT2G40400, AT5G37667, PSBQA, AT3G46870, AT5G18320, MAF3, RBL3, AT5G40290, AT5G51980, GATA7, ACHT4, AT2G47780, AT4G31340, NAC086, AT3G59490, CPL3, MT1A, AGL99, AT2G25625, BZIP53,
FMO GS-OX3, ABIL1, AT3G24929, AT3G52470, AT3G52105, AT1G24530, AT5G55950, STR18, FHY1, AT2G05185, AT5G10730, MPK7, AT2G14830, ERD9, AT5G54860, SEF, YUC10, AT2G28730, AT5G66568, CPI1, BBX28, AT5G04750, GulLO6, AT2G46308, AT5G66050,
SPHK2, AT1G54310, AT5G14500, YSL7, CLT3, AT4G01130, ROC7, AT5G04090, EXLA3, AT5G52990, RHA2B, MYB41, AT4G18030, AT4G12370, ERD14, PI4K GAMMA 4, AT5G54210, AT4G17718, SAT32, FEI1, AT5G44860, AT1G29560, PUM18, RDM1, APS2,
AT3G59500, AT2G37880, KEU, AT5G04270, MYB67, RAB1A, BETA-TIP, AT3G50020, GAT1_2.1, EBS1, GTE7, AT5G47930, AT3G02330, AT4G26860, LPA3, CALS5, EMB2763, UGT84A2, NOF1, AT5G54970, AT3G62710, AT5G13920, DL1E, AT3G11395, AT3G46630,
AT3G62990, AT3G55940, AT2G27940, AT3G54802, AT3G04860, ABCI21, AT3G51890, AT5G63168, BBX32, BEH2, AT4G28140, IAA19, AT1G51405, PSBO2, AT1G04680, RAP2.1, SIR, AT1G79780, ERF8, CRF2, AT5G55580, AT3G53830, ZW9, HOS3-1, AT1G77250,
MEB2, AT1G74860, MIR417, AT5G24940, TOZ, AT3G02030, AT2G03040, AT3G59580, AT3G32905, AT1G54850, AT4G18080, ECP63, AT4G23910, AT5G51830, AT4G08230, CAMBP25, AT1G28390, PHB1, LEA7, CYCB2;3, AT2G16490, AT4G39985, GALS2, AT1G19396, CYP71B34,
AT1G69252, GAPCP-1, AT5G06560, AT3G28430, APPR6, AT1G07870, AT5G01390, AT3G58210, AT5G64170, AT5G55508, IMPA-4, AT2G18570, AT2G26511, APR2, AUR2, OPT3, AT4G09120, AT4G14420, AT1G16520, AT4G32080, PRK1, AT4G24100, GG1, PTAC12, BI1,
AT4G01935, AT2G04845, HVA22D, UMAMIT13, AT1G61700, UBC27, AT3G12370, AT4G16550, GSTZ2, AT3G17530, AT3G52070, AT1G32160, AT1G54930, XBAT33, AT3G14067, AT2G21780, AT2G27480, AT4G01671, NAC062, KUP5, AT4G14720, AT4G02940, VHA-E2, AT3G27680, YSL6,
AT1G02700, AT1G61970, KAT2, AT1G76570, ATERDJ3B, AT5G56100, SIP4, SUC5, BIP1, AT5G46874, AT4G29310, AT3G03290, AT2G21350, AT2G37478, AT3G45820, AT5G48530, PUM5, CYCT1;2, ASG4, DREB2C, AKR4C10, BSL2, PRS2, AT5G05370, AT3G50790,
AT5G57300, AT5G66120, AT3G29310, RING, DBP1, AT1G14345, ATRAD17, ATSDI1, AT4G10940, AT1G64120, AT5G42957, AT3G05600, IMK2, AT4G25690, MSD1, AT1G67365, UMAMIT26, VRN5, AT4G21020, AGT2, PGM, PLT2, AT2G45840, AT1G48960, AT5G01850,
CNGC19, AT1G11380, ORP1C, ARCK1, SHL1, GDC1, AT4G14805, AT5G45745, AT4G01670, FLA18, HGO, AT2G43320, AT1G75200, SQE6, AT3G61260, DRT112, AT4G33905, AT3G08020, AT2G36030, AT1G73120, AT1G04670, AT3G50895, AT5G62800, AT1G19310, TBP1,
GDPD2, UMAMIT2, SAR1B, AT1G77280, UBQ10, AT2G07200, AT2G17680, AT5G10740, AT3G25233, AT4G13010, AT2G40600, PIN4, AGP4, GGT1, CAP1, AT2G33160, AT5G10340, AT5G44260, AT3G04250, AT3G08890, PnsL2, SRG3, AT3G15180, AT1G11070, XLG2,
AT4G00085, LCR8, BMY3, AT5G57890, AT4G39130, AT4G23050, AT3G13510, AT5G17233, AT4G24090, AT5G42092, AT5G18910, HCEF1, AT1G52415, CYTC-2, NMD3, LEA, AT5G06980, AT5G22280, CH1, ARF2, HY2, GTE6, AT4G30060, AT5G15430, ARA12,
SAMTL, AT5G01881, CALS1, AT4G34840, AT2G13363, PSAK, AT3G48510, GSTF6, PIL6, AT3G02340, FLK, BGLU28, AT5G02950, EXLA1, AT1G22430, MIR158b, AT3G05700, AT4G14310, AT1G10090, MIOX4, AT1G57600, FER3, AT2G18090, MGP3, CP12-1,
ASG7, AT5G24690, AT3G10200, AT4G11990, BTS, AT2G28720, AT1G19210, MC4, TET13, ASN1, AT1G15330, SDG14, AT2G25890, AT3G15280, AT4G18810, PRF5, BAM4, GIF3, AT5G55440, AT1G19980, AT3G01060, AT1G04501, AT5G51110, AT3G13882, UPL7,
PSAE-1, KMS2, AT5G57310, AT3G56140, MYB79, AT4G03150, LSU3, CYCD1;1, AT4G09750, AT1G12130, AT4G39630, RPL4, AT3G03790, ALIS5, AT5G43770, AT3G05858, AT2G23790, LHCB6, BHLH100, AT5G53910, AT2G23171, CYP97B3, AT2G04850, NRAMP4, HSFA1E,
AT4G28025, COR413IM1, NdhL, PSBP-2, AT4G23420, AT5G16980, SDH2-3, UMAMIT22, AT5G58575, AT3G50845, AT5G46870, RPC14, AT1G04985, TGA3, AT1G05520, AT5G14370, CCB3, AT1G07210, AT3G21670, AT2G46290, CBSX4, AT4G20250, AT3G44950, AT1G02670, AT1G31270,
BCAT7, AT5G03204, AT3G48940, DREB2B, AT2G33250, PAP24, AT3G20640, AT1G04770, HON4, AT5G53490, TFIIIA, ZYP1b, HPA1, EMB2421, AT3G14595, ROC5, AT1G62870

Family: bZIP
Product: basic region/leucine zipper transcription factor 68
GEO sample: GSM1925809
